# AHNAK2

Organism: Homo sapiens
Source: miEAA, miRTarBase mature

microRNAs (16):
hsa-miR-761, hsa-miR-497-5p, hsa-miR-6165, hsa-miR-6828-5p, hsa-miR-15b-5p, hsa-miR-6838-5p, hsa-miR-873-5p, hsa-miR-16-5p, hsa-miR-214-3p, hsa-miR-1-3p, hsa-miR-15a-5p, hsa-miR-4670-3p, hsa-miR-195-5p, hsa-miR-3619-5p, hsa-miR-124-3p, hsa-miR-424-5p
